# Kdm5b (lysine demethylase 5B)

Organism: Mus musculus
Source: RegNetwork

Targets (3):
- Hdac1 (histone deacetylase 1)
- Morf4l1 (mortality factor 4 like 1)
- Sin3a (SIN3 transcription regulator family member A)
